histone methyltransferase binding
Xenopus laevis, Gene Ontology annotations

Binding to a histone methyltransferase enzyme.

Identifier: GO:1990226
Parent terms: is a enzyme binding
Aspect: molecular function
Evidence codes: IEA electronic annotation

Genes annotated directly (2):
- prdm4.L (PR domain 4 L homeolog): enables, IEA
- prdm4.S (PR domain 4 S homeolog): enables, IEA
